Organism: Homo sapiens
Source: Enrichr library Rare Diseases GeneRIF ARCHS4 Predictions
Set type: genes associated with a disease
Resource: https://www.ncbi.nlm.nih.gov/gene/about-generif

Genes (200):
ABTB1, ACSL1, ADA2, ADAM8, ADCY7, ADGRE2, ADGRE5, ADORA2A, AKNA, ALOX5, AMPD3, AOAH, AP5B1, APBB1IP, APOBR, AQP9, ARAP1, ARHGAP25, ARHGAP27, ARHGAP30, ARHGAP4, ARHGAP45, ARHGAP9, ARRB2, BCL3,
C3AR1, C5AR1, CCDC88B, CCR1, CCR5, CD14, CD300LB, CD4, CD40, CD53, CD68, CDC42SE1, CEBPB, CFP, CLEC4E, CORO1A, CSF2RB, CSK, CTSS, CTSZ, CYBA, CYTH1, CYTH4, DHX58, DOCK2,
DOK3, DPEP2, EFHD2, EHBP1L1, EHD1, ELF4, ELL, EMILIN2, EVI2B, FCER1G, FCGR2C, FCGRT, FERMT3, FGR, FMNL1, FPR1, GBP2, GMIP, GNAI2, GPR132, GPR84, GPSM3, GRK2, GRN, HCK,
HCLS1, HELZ2, HK3, HLA-A, HLA-B, HLA-C, HLA-E, HRH2, IFI30, IFNGR2, IL10RA, IL17RA, IL4R, IL6R, IRF1, IRF5, ITGAM, ITGAX, LAPTM5, LCP1, LCP2, LGALS9, LILRA6, LILRB1, LILRB2,
LILRB3, LILRB4, LITAF, LRRC25, LSP1, LYN, MAN2B1, MGAT1, MOB3A, MPEG1, MX2, MYD88, MYO1F, MYO1G, MYO9B, NADK, NCF1, NCF1B, NCF1C, NCF2, NCF4, NCKAP1L, NFAM1, NFKB2, NFKBIE,
NINJ1, NLRC5, NOD2, NPL, OGFR, OSCAR, PARP10, PARVG, PIK3AP1, PIK3CD, PIK3R5, PILRA, PLAUR, PLCB2, PLEKHO1, PLEKHO2, PPM1M, PPP1R18, PRKCD, PSTPIP1, PTAFR, PTPN6, RAC2, RASSF5, RELB,
RHOG, RIN3, RNF19B, RPS6KA1, RUNX3, SBNO2, SECTM1, SELPLG, SH3BP1, SIGLEC1, SIGLEC14, SIGLEC9, SIPA1, SIRPA, SIRPB1, SIRPB2, SLAMF7, SLC15A3, SLC43A2, SMAP2, SPI1, SQOR, STAT5A, STAT6, STK40,
STX11, STXBP2, TAP1, TBXAS1, TCIRG1, TFEB, THEMIS2, TLR2, TLR8, TNFAIP2, TNFRSF14, TNFRSF1B, TNIP1, TRAF1, TRIM25, TYMP, TYROBP, UNC93B1, VASP, VAV1, VSIR, WAS, WIPF1, ZC3H12A, ZDHHC18

Set: Microscopic polyangiitis
